Limosilactobacillus reuteri subsp. rodentium: curated Gene Ontology annotations
Source: UniProt-GOA
Evidence codes: IDA direct assay

UDP-glucosyltransferase activity (molecular function, GO:0035251)
- gtf3 (Glucosyltransferase 3): enables, IDA PMID:30371779
